Organism: Mus musculus
Source: miEAA, NPInter mature

microRNAs (9):
mmu-miR-30a-3p mmu-miR-300-3p mmu-miR-384-3p mmu-miR-30e-3p mmu-miR-30c-2-3p mmu-miR-30b-3p mmu-miR-383-5p mmu-miR-702-3p mmu-miR-30d-5p

microRNA set: Igf2r
